Organism: Homo sapiens
Source: miEAA, GO Annotations indirect mature

microRNAs (52):
- hsa-miR-6508-5p
- hsa-miR-7159-3p
- hsa-miR-4258
- hsa-miR-3646
- hsa-miR-4707-3p
- hsa-miR-765
- hsa-miR-4487
- hsa-miR-505-3p
- hsa-miR-766-5p
- hsa-miR-5680
- hsa-miR-4422
- hsa-miR-335-3p
- hsa-miR-4475
- hsa-miR-3671
- hsa-miR-8067
- hsa-miR-4476
- hsa-miR-6833-3p
- hsa-miR-1305
- hsa-miR-98-5p
- hsa-miR-4533
- hsa-miR-6089
- hsa-miR-6892-5p
- hsa-miR-4735-5p
- hsa-miR-6872-3p
- hsa-miR-99a-5p
- hsa-miR-17-3p
- hsa-miR-4668-5p
- hsa-miR-548e-5p
- hsa-miR-590-3p
- hsa-miR-335-5p
- hsa-miR-1266-5p
- hsa-miR-6876-5p
- hsa-let-7b-5p
- hsa-miR-607
- hsa-miR-130b-5p
- hsa-miR-4775
- hsa-miR-6809-3p
- hsa-miR-4753-3p
- hsa-miR-4768-5p
- hsa-miR-4482-3p
- hsa-miR-3613-3p
- hsa-miR-3664-3p
- hsa-miR-210-3p
- hsa-miR-6847-5p
- hsa-miR-16-5p
- hsa-miR-6873-3p
- hsa-miR-6789-3p
- hsa-miR-652-3p
- hsa-miR-7110-3p
- hsa-miR-138-2-3p
- hsa-miR-4518
- hsa-miR-6817-3p

microRNA set: GATOR2 complex (GO:0061700)
